Organism: Homo sapiens
Source: KEA3, The Kinase Library library
Content: substrates predicted from peptide-array kinase motifs

Predicted substrates (741):
AAK1 AATF ABCA2 ABCF1 ABI1 ABL1 ABLIM2 ACAP1 ACBD3 ADCY5 ADH4 ADPRS ADRA1A ADRA1D ADRB1 AGAP3 AHCTF1 AHNAK AHNAK2 AJUBA AK2 AKAP1 AKAP12 AKAP5 AKAP8
AKAP8L ALG9 ALYREF AMOTL2 ANAPC15 ANK2 ANKHD1 ANKIB1 ANKRD13D ANO1 ANXA2 AP2A2 AP3B2 APBA1 APLNR AR ARAF ARCN1 ARHGAP17 ARHGAP21 ARHGAP30 ARID3A ARIH2 ARMCX3 ARPP19
ARVCF ASB1 ASMTL ATAD2B ATF4 ATP10A ATRX AXIN1 BAD BAG6 BASP1 BCAM BCL3 BCL7C BCLAF1 BCOR BICD2 BIVM-ERCC5 BLNK BMAL1 BNIP5 BRAF BRD7 BRF1 BRPF3
BUB1 C2CD2L C2CD5 CALCOCO1 CAMSAP1 CAMSAP3 CASC3 CASP2 CASZ1 CBARP CBL CBX5 CCDC50 CCDC85A CCDC9 CCER1 CCM2 CCM2L CCNB2 CCNT1 CCT5 CDC25B CDC42BPA CDC42BPB CDK12
CDK13 CDK16 CDKN2A CDYL2 CENPA CEP164 CEP170B CEP250 CGN CHAMP1 CHCHD3 CHD2 CHD3 CHD4 CHGB CHMP3 CHRM1 CIRBP CIT CLASP2 CLASRP CLDN15 CLPTM1 CLSPN CLUH
CNNM3 CNOT1 CNOT12 CNTROB COBL COMT COPE COPS5 COQ9 COX5B CPEB4 CPSF3 CRAMP1 CREM CRIP1 CRIP2 CS CSNK1A1 CSTF2T CT83 CTDSPL2 CTNND1 CTR9 CTTN CYBRD1
DAB2 DCAF10 DCLRE1C DCP1A DCPS DDRGK1 DDX1 DDX21 DDX24 DDX41 DDX5 DGCR8 DHX16 DHX34 DLC1 DMXL2 DNAJB9 DNAJC8 DOCK7 DSG2 DTD1 DVL1 DVL3 DYNC1H1 DYNC1LI2
EEPD1 EFCC1 EFNB1 EFNB3 EIF3B EIF3J EIF4G2 EIF5B ELFN1 ENO1 ENO2 ENO3 EPB41L1 EPC1 EPS8L2 ERCC5 ESPL1 ESYT2 EVL EXOC8 EXOSC3 FAM110A FAM117A FAM120A FAM193B
FAM89B FAM8A1 FARP1 FBXO38 FBXW7 FIP1L1 FLCN FMN2 FMNL1 FNDC3B FOXK2 FRMD3 FRYL FSTL3 FTO FUS FXR2 FYB1 FYCO1 FZD6 GAK GALNT7 GCFC2 GCSAM GIGYF2
GIT1 GLI1 GMIP GNAI2 GOLPH3 GORASP1 GORASP2 GPATCH8 GPKOW GPR155 GRAP2 GREM1 GRWD1 GSK3A GSPT1 GTF2F1 GTF2I GTF3C1 GTSE1 GULP1 H1-1 H1-10 H1-2 H1-3 H1-4
H1-5 H1-6 HAUS6 HCN2 HDGF HDGFL2 HEATR6 HEBP2 HLA-A HLA-B HMGN3 HMGXB4 HNF4A HNRNPA0 HNRNPA1 HNRNPA2B1 HNRNPA3 HNRNPH1 HNRNPH2 HNRNPH3 HNRNPK HNRNPL HNRNPLL HNRNPM HNRNPUL1
HRC HSD17B4 HSP90AA1 HSP90AB1 HSPA1A HSPA1B HSPA4 ICAM3 IFNLR1 IFRD1 ILDR2 ILF3 IQSEC2 IRF2BP1 ISLR2 IST1 ITPRID2 JAG1 JMY JPH2 JPT1 JRK JUNB KCNH2 KCNJ5
KCNK10 KCTD3 KHSRP KIAA0232 KIAA0319 KIF24 KIF2B KIF7 KIFC3 KLC4 KLHDC7B KMT2A KMT2C KNL1 KRI1 KRT19 LARP4 LAS1L LEMD2 LEMD3 LHX1 LHX3 LIMK2 LMNA LMTK2
LRATD2 LRIG1 LRPAP1 LSG1 LSMEM1 LSR LZTS1 LZTS2 LZTS3 MAF1 MAP1A MAP1S MAP2K2 MAP2K5 MAP7 MAP7D3 MAPT MARCKSL1 MARVELD2 MAST2 MATR3 MAVS MBD1 MCC MCF2L
MCM3 MCM6 MDC1 MDH2 MECP2 MED1 MED19 MEFV MEIS1 METAP2 MFAP3 MGA MICALL1 MIER1 MKI67 MLLT6 MORF4L2 MPDZ MPLKIP MRE11 MRPL15 MSL1 MTCL1 MVB12A MXRA7
MYBBP1A MYH14 MYH9 MYO18A MYO18B MYO1F MYO9B MYPOP MYRIP NAV3 NBEAL2 NECTIN1 NECTIN2 NEFM NEK1 NELFE NES NET1 NF2 NFATC3 NFXL1 NHERF1 NHSL1 NHSL3 NISCH
NKTR NKX6-1 NONO NOS1AP NOTCH2 NPM1 NRAP NRDE2 NRK NSD1 NSMCE3 NUCLEOLIN NUP50 NUP88 OAS3 OBI1 OCLN OGFR OLR1 OSBPL11 OSBPL3 OTUD5 OTUD7B PABPN1 PACS1
PAF1 PAGR1 PAK4 PALM2AKAP2 PALM3 PAPLN PARD3B PBK PBX1 PBX2 PDCD11 PDE4A PDE4D PDLIM7 PDPK1 PDXDC1 PENK PER1 PGRMC1 PGRMC2 PHLDB1 PHRF1 PI4K2B PIEZO1 PIK3C2A
PJA1 PKM PKP4 PLCD3 PLCG1 PLEKHA6 PLEKHA7 PLEKHG2 PLPBP PNPLA6 POLR3E POM121 POM121C PPAN PPAN-P2RY11 PPHLN1 PPM1B PPM1G PPME1 PPP6R1 PPP6R3 PPRC1 PRKAR1B PRKAR2A PRKCB
PRKCI PRKCSH PRKG1 PRKRIP1 PROB1 PROSER2 PRRC2B PRRC2C PSEN1 PSMD3 PTGES3 PTK2 PUM1 PURB PUS7 PWP1 PWWP2A PYGO2 PYM1 RAB11FIP1 RAB11FIP5 RAB23 RAB40C RABEP2 RAD17
RALBP1 RALGAPB RALY RANBP2 RAPGEF1 RBM15 RBM17 RBM25 RBMX RBMXL1 RCC2 RECQL RECQL5 RELCH REM2 RERE RFX5 RGL2 RGS14 RGS3 RHBDD1 RHBDF2 RIF1 RING1 RIOK2
RMDN3 RNF113A RNF123 RNF169 RNF213 RNF40 RNFT2 RPA1 RPAP1 RPL24 RPS3A RPTOR RREB1 RRP1B RRP8 RSF1 RSRC1 RTN3 RUSC2 RXRA S100A7 S100A7A S1PR4 SACK1F SACK1G
SAE1 SAMD1 SART1 SAXO6 SBF1 SCYL1 SDK2 SEC16A SEC31A SERINC3 SETD1A SETD1B SFSWAP SGIP1 SHANK3 SHKBP1 SIGLEC10 SIN3B SIPA1L1 SIRT6 SLC16A10 SLC2A1 SLC35E1 SLC39A7 SLC44A1
SLC4A2 SLTM SLX4 SMARCA5 SMARCC2 SMC4 SMCHD1 SMG9 SND1 SNRPA1 SNX1 SNX27 SNX29 SON SOWAHC SOX4 SPAST SPCS2 SPEG SPEN SPIRE2 SPN SPTBN1 SQSTM1 SRF
SRP68 SRP72 SRRM2 SRRM3 SRXN1 SSB SSBP1 SSX2IP STAG1 STARD3NL STC2 STIM1 STK17A STT3B STUB1 SULF2 SUN2 SUSD5 SVIL SYNGR2 SYNJ2 SYNM SZT2 TACC2 TAF15
TAF3 TAF6 TAF8 TAGLN2 TALDO1 TBC1D15 TBL1XR1 TBX2 TBX3 TCAP TCEAL8 TCF20 TCF4 TCOF1 TDRP TERT TESK1 TFPT TGIF2 THUMPD1 TIAM1 TJP2 TJP3 TLCD2 TLN1
TMCC2 TMEM132A TMEM132D TMEM161A TMEM164 TMEM238 TMEM245 TNFRSF4 TNK1 TNRC18 TNRC6B TNS1 TNS2 TOMM70 TOP2A TOR1AIP1 TOR1AIP2 TP53BP1 TPD52L1 TRERF1 TRIM25 TRIM29 TRIM44 TRIM65 TRIP12
TRPM4 TRPM7 TRPV2 TSC1 TSC22D4 TSLIG3A TSR3 TTC1 TTC7B TTN UBAP2L UBE2E2 UBR5 UBXN7 UGDH UIMC1 ULK1 ULK3 UNC13D USP15 USP24 USP42 USP54 UTP14A VASH2
VCP VDAC1 VGLL4 VPS13B VPS4B VSIG2 WASHC2A WASHC2C WDR59 WEE1 WIZ WNK1 WRNIP1 XPC XRCC1 XRCC5 YAF2 YARS1 YBX3 YIPF2 ZBTB7A ZC3H18 ZC3H3 ZC3HAV1 ZC3HC1
ZCCHC7 ZDHHC5 ZEB2 ZMYND8 ZNF217 ZNF219 ZNF263 ZNF275 ZNF618 ZNF629 ZNF687 ZNRF2 ZSCAN2 ZXDC ZYX ZZZ3

Kinase: PRPK (TP53 regulating kinase)
